Organism: Homo sapiens
Source: Enrichr library Descartes Cell Types and Tissue 2021
Set type: marker genes of a cell type
Resource: https://descartes.brotmanbaty.org/bbi/human-gene-expression-during-development/

Genes (129):
ADGRG4 ADH6 ARHGAP5-AS1 ARX ASIC5 BAIAP3 BHMT BTBD17 C11orf16 C8A CACNA1A CALCR CALM2P2 CAPSL CCDC162P CCK CDHR3 CEACAM20 CEP126 CERKL CFAP157 CHGA CNGA3 CRYBA2 CTAGE9
DLGAP1-AS5 DNAAF8 DNAH12 DNAJC5B ERICH3 FEV FFAR4 FOXA2 FOXH1 GABRA1 GAD2 GC GCG GCH1 GCK GHRL GIP GIPR GLRA3 HEPACAM2 IL20RA INHA KCNH6 KCNK16 KCNK17
KIF19 KLB LCN15 LINC00261 LINC00616 LINC00907 LINC01014 LINC02870 LMX1A LMX1B LRP1B LRRC10B LRTM1 LSAMP-AS1 MAB21L4 MCHR2 MEP1B MIR7-3HG MLN MNX1-AS1 MS4A15 MS4A8 MYADML2 MYCNUT NEUROD1
NKX2-2 ONECUT3 OR51E1 PAM PAX4 PAX6 PCSK1 PCSK1N PDX1 PEX5L PLCXD3 PNMT PRAMENP PROC PRODH2 PYY RAB26 RAB3B RAP1GAP2 REG4 RFX6 RGL3 RNU6-545P RNU6-892P ROS1
RPS2P45 RPS7P4 SCARNA10 SCG2 SLC18A1 SLC38A11 SLC9A2 SNTG1 SPTSSB SST SSTR2 SSTR5 SSTR5-AS1 ST18 ST8SIA5 STXBP5L SYT13 TGM3 TLCD2 TMED11P TMEM132D TPH1 TRPC7 TSHR TTLL10
UBE2QL1 VN1R82P VWA5B2 ZBTB11-AS1

Gene list: Chromaffin cells in Intestine
